Disease: Progressive Familial Intrahepatic Cholestasis 6
Species: Homo sapiens
Database: Rat Genome Database disease ontology annotations
Description: An autosomal recessive disorder characterized by elevated liver transaminases, cholestasis, and congenital diarrhea. Caused by homozygous mutation in the SLC51A gene on chromosome 3q29. (OMIM)
Identifier: DOID:9002471
Synonyms: PFIC6; SLC51A-RELATED DISORDER
Parent terms: is a progressive familial intrahepatic cholestasis
Evidence codes: IAGP association of genotype and phenotype

Genes annotated directly (1):
- SLC51A (solute carrier family 51 member A): IAGP from ClinVar; IAGP from OMIM; IAGP from ClinVar PMID:25741868; 1 more
